Phenotype: Pseudohypoaldosteronism
Organism: Homo sapiens
Source: Human Phenotype Ontology gene annotations
A state of renal tubular unresponsiveness or resistance to the action of aldosterone.
Identifier: HP:0008242
Parent terms: is a Abnormality of adrenal physiology

Genes with this phenotype in their diseases (6):
- CUL3 (cullin 3): pseudohypoaldosteronism type 2E (OMIM:614496)
- KLHL3 (kelch like family member 3): pseudohypoaldosteronism type 2D (OMIM:614495)
- NR3C2 (nuclear receptor subfamily 3 group C member 2): autosomal dominant pseudohypoaldosteronism type 1 (OMIM:177735)
- SCNN1A (sodium channel epithelial 1 subunit alpha): pseudohypoaldosteronism, type IB1, autosomal recessive (OMIM:264350)
- WNK1 (WNK lysine deficient protein kinase 1): pseudohypoaldosteronism type 2C (OMIM:614492)
- WNK4 (WNK lysine deficient protein kinase 4): pseudohypoaldosteronism type 2B (OMIM:614491)
